Curated Gene Ontology annotations of one organism
Evidence codes: EXP inferred from experiment

4-hydroxycyclohexanecarboxylate dehydrogenase activity (molecular function, GO:0047030)
- chcB1 (Trans-4-hydroxycyclohexanecarboxylate dehydrogenase): enables, EXP PMID:3292236; enables, EXP PMID:34583900

Organism: Sinomonas cyclohexanicum
